Organism: Danio rerio
Source: Alliance of Genome Resources disease annotations
Evidence codes: IEA electronic annotation

Associated genes (2):
- avp (arginine vasopressin): implicated via orthology, IEA based on AVP (Hsa), Avp (Mmu) | marker via orthology, IEA based on Avp (Rno)
- oxt (oxytocin): implicated via orthology, IEA based on AVP (Hsa), Avp (Mmu) | marker via orthology, IEA based on Avp (Rno)

Disease: neurohypophyseal diabetes insipidus
A central diabetes insipidus that is characterized by polyuria and polydipsia due to a deficiency in vasopressin synthesis and that has material basis in heterozygous mutation in the arginine vasopressin gene (AVP) on chromosome 20p13.
Identifier: DOID:12388
Synonyms: CDI; diabetes insipidus cranial type; Diabetes Insipidus, Neurohypophyseal Type; Diabetes Insipidus Primary Central; Diabetes Insipidus Secondary To Vasopressin Deficiency; Neurogenic Diabetes Insipidus
Parent terms: is a autosomal dominant disease; is a central diabetes insipidus; is a pancreas disease
